Set: Antimycin A
Species: Homo sapiens
Database: Harmonizome dataset CTD Gene-Chemical Interactions
Description: A nine-membered bis-lactone having methyl substituents at the 2- and 6-positions, an n-hexyl substituent at the 8-position, an acyloxy substituent at the 7-position and an aroylamido substituent at the 3-position. It is produced by Streptomyces bacteria and has found commercial use as a fish poison. (Chemical Entities of Biological Interest Ontology, CHEBI_22584)
Link: http://ctdbase.org/detail.go?type=chem&acc=D000968
Set type: chemical
Association: gene-chemical associations by manual literature curation
Measurement: association by literature curation

Genes (34):
DDIT3, HIF1A, CCL5, CCNB1, CXCL8, JUN, CCNA2, BGLAP, UCP2, CP, CCL4, BCL2, FOXO3, HSPA5, MAPK14, AKT1, MMP2, TNF, VEGFA, CASP3, CCL3, SOD2, IL1B, CCL2, XBP1,
IL6R, BAX, FOXO1, PARP1, EPAS1, ELAVL1, STAR, FOXO4, CYCS
